Organism: Homo sapiens
Source: ChEA3 tissue library, prostate
Content: genes co-expressed with the factor in samples of this tissue

Co-expressed genes (300):
WNK2, CHRD, SUN2, NISCH, DNAH1, SNRNP70, TRAPPC12, TBC1D10A, MAU2, SLC25A42, HEXD, CCDC9, BICRA, PPP1R12C, KLC4, TNK2, CUL9, KDM4B, KMT2B, D2HGDH, EXD3, TUBGCP6, LFNG, VIPR1, MAPK8IP3,
ZC3H7B, RABEP2, IKBKB, NCOR2, BCAM, CTDSP1, TSNARE1, PLXNB1, PPP6R2, ZBTB47, DMPK, SYMPK, FAM149A, TMEM175, MLLT6, TNRC18, TMEM63A, NPDC1, LRCH4, B3GAT1, SNED1, GIGYF1, ADAMTSL2, IL11RA, ZNF316,
CLASRP, DTX2P1, SLC27A1, DES, CSGALNACT1, NOP53, INO80E, ZXDC, FOXP4, ZSCAN18, TBC1D8, PLXNB2, TSPOAP1, EBF4, LENG8, PPP1R1B, SIPA1L3, MARK4, PNPLA7, ALDH1L1, SLC22A23, FBLN1, ADAM33, CICP14, MZF1,
SEZ6L, ANO7, USP20, FAXDC2, PDE8B, PRKD2, ADHFE1, DMWD, AKNA, CIC, ZDHHC1, NATD1, SH3GLB2, PICK1, FAM193B, GABBR1, COQ4, PDGFRB, RGS11, GAK, SHANK3, PKD1, BRD1, OBSL1, ENTREP1,
CCDC159, TJAP1, GOLGA8A, TNS1, FGD2, PDZRN3, WDR13, RP11-958N24.1, IQSEC1, SIN3B, ZNF76, CCDC57, CNNM3, MCF2L, SGSM3, SH2B1, DOCK6, ARHGEF40, SOX13, TLE5, DACT2, HSF4, SMTN, SHROOM1, TSC2,
PRKRIP1, VMAC, HDAC4, IGF1R, ELN, PKD1P6, POLR3E, ULK1, ARHGEF17, SRPK3, MLPH, UBA7, AOC3, PHF2, ATG16L2, MYH11, DBNL, RTEL1-TNFRSF6B, ABL1, CAPN10, ZNF846, PDLIM7, PKD1P1, PER1, COL5A1,
BOC, MBD6, GGA1, CYTH2, CABIN1, TCF7, PKDCC, MYO15B, EPHB6, CSF1R, SYNGAP1, TNS2, BRSK2, TEAD3, CCDC69, SHC2, SLC16A8, CBX7, AP5Z1, CUX2, SRGAP3, GPT, CSAD, SEMA4D, EHMT1,
ANKS3, RP11-5A19.5, PABPC1L2B, RSPO2, KMT2D, PTPRN2, KIF13B, PHYKPL, PLXND1, ACSS1, SETD1B, PTPN18, MGRN1, RP11-274B21.3, CALCOCO1, GSN, LRP1, RAI1, MYO1G, ADGRA2, IDUA, GREM2, ITGA7, EVA1C, IFT140,
PABPC1L2A, TTLL3, FRMD4A, AGFG2, NUMA1, ADRA2C, BBS5, GGT5, PNKP, NUCB1, IGSF9B, MAML1, PRR12, TMEM8B, HECTD4, CASKIN2, DLL1, DAAM2, ZNF335, FBXL8, RARRES2, CGNL1, SPEG, NBEAL2, LTBP3,
MYO1F, EEF2K, ZNF444, DIS3L2, SEMA4C, RP11-514P8.6, RAB11FIP3, WHRN, PACS1, CACNA1C, ZNF767P, KIAA1755, ACCS, SEC16A, CHN2, EMILIN1, PEX6, SORBS3, ZNF423, PILRB, SGSM2, HEPH, ELMOD3, ZZEF1, MAN2C1,
SYTL3, MLXIP, PTPN23, USP4, MXRA5, SH3TC1, ITPKB, SYT7, DNHD1, AHSA2P, MFGE8, KLHL29, NEIL1, CYBC1, COL18A1, KLK2, IRS1, RBFOX3, CRAMP1, ADCY5, MRC2, UVSSA, PIP5K1C, RALGAPA2, VASP,
SDK2, MYH7B, HEMK1, CRY2, PTOV1, FAM20C, CRB2, SOX9, GIMAP5, PRRC2B, LGI4, INSR, THRA, AMT, MTMR3, PGAP6, ZNF827, PHF21B, RP11-1212A22.1, PLXNB3, HOMER2, PPP1R37, TGFB1I1, MAPRE3, RP11-274B21.4

Transcription factor: TFEB (transcription factor EB)
